Organism: Homo sapiens
Source: miEAA, miRWalk GO mature

microRNAs (19):
- hsa-miR-100-5p
- hsa-miR-124-3p
- hsa-miR-148a-5p
- hsa-miR-149-5p
- hsa-miR-15a-5p
- hsa-miR-16-5p
- hsa-miR-18a-5p
- hsa-miR-192-5p
- hsa-miR-193b-3p
- hsa-miR-210-3p
- hsa-miR-26b-5p
- hsa-miR-30b-5p
- hsa-miR-331-3p
- hsa-miR-484
- hsa-miR-502-3p
- hsa-miR-877-3p
- hsa-miR-92a-3p
- hsa-miR-93-5p
- hsa-miR-99b-5p

microRNA set: GO0005869 dynactin complex
